Transcription factor: ZNF107 (zinc finger protein 107)
Species: Homo sapiens
Database: ChEA3 tissue library, endocrine glands
Content: genes co-expressed with the factor in samples of this tissue

Co-expressed genes (300):
RP11-453N18.1, MKRN3, FRG2C, RP11-619A10.1, CHD9, ZNF799, ATAD2B, CUL1, TCP11L1, INTU, CXXC4, ZNF257, RP11-705C15.2, INSL6, CDKL3, ACTG1P11, ACTG1P2, ZCCHC17, TMEM185A, ZNF710, MAML1, CRKL, ANKRD13C, ASPA, TLCD4-RWDD3,
ZNF587B, STX18, SIGLEC1, GSTCD, RASSF1, CLXN, POLR3B, HOXB8, UGT3A1, RP4-635E18.9, NELL1, MCUB, PLRG1, RP11-9J18.1, ACVR2A, FBXW4P1, HIGD1AP1, ORM2, AC073464.4, GXYLT1P2, ARMCX1, RP11-815J4.5, XTBD1P1, RP11-232D9.2, KRABD4,
ENTR1P2, SYN3, RP11-23J18.1, EEF1GP8, SERPINI2, RP11-551L14.4, ENKUR, ZNF681, ZNF563, CCL23, AC005019.2, CSNK1A1L, TET1, NUP54, CCT6P2, LAX1, CNOT7P1, ERGIC2, ZIK1P1, ANKHD1, SPATA6, HNRNPA1P17, CLEC18A, RBP5, ZDHHC8BP,
FAM149B1, SLC12A3, ZNF789, ZBTB1, ZNF430, CPEB3, AL356289.1, CAPN13, FAM180B, SKIDA1, FAM13C, SPATA6L, ANPEP, GRK7, PCCB, SERTAD3, CFL1P2, USP49, SSTR2, DCAF4L1, USP4, CHML, ZNF280D, PDRG1, MMS22L,
GYG2P1, PCYT1B, RAB3A, DYNAP, BRD7P2, PIWIL3, EXOC3L2, METTL6, POLD3, HIPK2, MRPL49, CALN1, AP002381.2, CATSPER2, GRAMD4P3, ZNF552, ZNF451, CDK13, GSTA3, ZNF12, NAA25, FAM193A, RPL23AP43, TNRC6A, CYP2B7P,
MKLN1, ESR2, ADGRD2, ZNF480, LRRC37A16P, RP11-33B1.1, UBE3A, FAHD1, CPSF4, PRMT2IP, SMU1, TMEM88, RPL8P2, GDI2, RP11-64K7.1, ERAL1, BNIP2, SDHD, RWDD3, RP11-314N13.10, ITIH1, TEX9, TOX3, CTD-3105H18.18, SPATA1,
EVA1A, FAM9B, CCDC169, SUCLA2, MAPDA, STK33, ZNF418, CTD-2086L14.1, ZCCHC4, CCL3L3, TUBG2, KMT2C, HDDC3, ZNF407, NPHP1, AL353662.1, TMOD2, ENTR1, CARF, PPP5D1P, CTD-2014B16.2, MYL10, CAPS2, TTC21B, TIAM1,
PARD3, FAM228B, ATAD5, PHF3, SH2D6, DZIP1, ZNF200, LTN1, MLLT10, SNTB2, NUP50, RECQL4, EPS15L1, NEMF, PBRM1, KBTBD3, CFHR1, AC004980.9, SYNRG, SLC52A1, SLC25A38, C2CD2L, SAMD9, ZSCAN10, XRCC2,
RARS2, SMG1P3, CEP295, CCS, GALNT13, PAXBP1, SNW1, MARK3, ANKRD36, LRRC37A6P, VPS13A, PRPF40A, TAS2R46, MPV17L2, ZKSCAN1, AKAP9, IFI44L, METTL15, ZNF391, ZNF662, ATP9B, VPS26C, POLR3DP1, MRPS18C, PDIA5,
NBPF20, PPM1F, ZNF549, MDN1, VPS37A, IFT43, RP11-188C12.2, ZCCHC8, RP5-859M6.1, ERCC6, HOXA1, TDRD1, REV3L, SPDYE16, RP11-802O23.4, WDR7, RP11-96L14.7, ANKRD36C, LDB1, LIAS, ZSCAN29, CH17-60O17.11, IGHVII-44-2D, ZNF626, NOTCH2NLA,
CTD-3018O17.6, ZHX3, SLC25A5P1, RPS2P45, PTBP2, BIRC6, ALMS1, HBP1, POMK, SFT2D2, AGBL2, N4BP2, ZNF271P, ARRDC1, SMG1P5, ZNF736, APOBEC3A, ZNF808, AC010468.1, SEC31A, GIMAP7, RASSF6, HMG20A, RP11-124L9.2, ODAD1,
LCLAT1, TAS2R30, STAG3, GPATCH1, RASEF, ZNF586, NIPA2, ZZZ3, RBM33, ZC3H14, ZKSCAN8, HECTD1, MOCS3, RP11-313J2.1, ATXN7, ZNF460, ROCK2, REL, CSNK1A1, RPIA, FGD6, ZNF593, FGF13, MARCHF1, CPNE8
